ITM2B-related cerebral amyloid angiopathy 2
Drosophila melanogaster, Alliance of Genome Resources disease annotations

A cerebral amyloid angiopathy characterized by ataxia, intention tremor, psychosis and dementia that has material basis in an autosomal dominant mutation of the ITM2B gene on chromosome 13q14.2.

Identifier: DOID:0070030
Synonyms: ADAN AMYLOIDOSIS; cerebellar ataxia, cataract, deafness, and dementia or psychosis; familial Danish dementia; FDD; heredopathia ophthalmootoencephalica; HOOE
Parent terms: is a autosomal dominant disease; is a cerebellar ataxia; is a dementia; is a cataract; is a Deafness; is a cerebral amyloid angiopathy
Evidence codes: IEA electronic annotation

Associated genes (1):
- CG3662 (uncharacterized protein): implicated via orthology, IEA based on ITM2B (Hsa)
